microRNA set: pentose transmembrane transporter activity (GO:0015146)
Species: Homo sapiens
Database: miEAA, GO Annotations indirect mature

microRNAs (68):
hsa-miR-106a-5p, hsa-miR-106b-5p, hsa-miR-1252-5p, hsa-miR-128-3p, hsa-miR-1297, hsa-miR-130b-3p, hsa-miR-17-5p, hsa-miR-183-5p, hsa-miR-20a-5p, hsa-miR-20b-5p, hsa-miR-21-5p, hsa-miR-26a-5p, hsa-miR-26b-5p, hsa-miR-3148, hsa-miR-335-5p, hsa-miR-3609, hsa-miR-3611, hsa-miR-3908, hsa-miR-3942-5p, hsa-miR-4311, hsa-miR-4465, hsa-miR-4496, hsa-miR-4703-5p, hsa-miR-4766-3p, hsa-miR-4796-3p,
hsa-miR-519a-3p, hsa-miR-519b-3p, hsa-miR-519c-3p, hsa-miR-519d-3p, hsa-miR-526b-3p, hsa-miR-548a-5p, hsa-miR-548ab, hsa-miR-548ad-5p, hsa-miR-548ae-5p, hsa-miR-548ag, hsa-miR-548ah-5p, hsa-miR-548ai, hsa-miR-548ak, hsa-miR-548am-5p, hsa-miR-548ap-5p, hsa-miR-548aq-5p, hsa-miR-548ar-5p, hsa-miR-548as-5p, hsa-miR-548au-5p, hsa-miR-548ay-5p, hsa-miR-548b-5p, hsa-miR-548ba, hsa-miR-548bb-5p, hsa-miR-548c-5p, hsa-miR-548d-5p,
hsa-miR-548h-5p, hsa-miR-548i, hsa-miR-548j-5p, hsa-miR-548m, hsa-miR-548n, hsa-miR-548o-5p, hsa-miR-548w, hsa-miR-548y, hsa-miR-559, hsa-miR-5697, hsa-miR-570-5p, hsa-miR-6715a-3p, hsa-miR-6715b-3p, hsa-miR-6739-5p, hsa-miR-7-5p, hsa-miR-8066, hsa-miR-877-3p, hsa-miR-93-5p
